Organism: Homo sapiens
Source: Enrichr library Rummagene transcription factors
Set type: gene sets mined from supplementary tables of open-access papers
Resource: https://rummagene.com/

Genes (205):
ABCC5, ABCD3, ABCF2, ABCF2-H2BK1, ACTL6A, ADGRG6, ADSL, AIMP2, AK2, ALDH9A1, ANLN, ARHGAP35, ARID3A, ASNS, ASPM, ASTN2, ATF6, BAG2, BARX2, BBC3, C7, CCDC74A, CCDC74B, CCL20, CCNA2,
CCNB2, CD3D, CDCA5, CENPF, CENPW, CEP55, CHEK1, CKS2, CLDN4, CNBP, COX7A2, COX7A2P2, CRABP2, CRLF1, CTPS1, DDX6, DGCR2, DHCR7, DIO2, DKC1, DNASE1L1, DNASE1L3, DTL, ECT2, EED,
EML1, EMP2, ERBB3, ERG, ESR1, ESRP2, EXO1, F2RL2, FAM114A1, FAM8A1, FANCI, FBXO5, FIG4, FIS1, FOLR2, FOLR3, FRZB, GABPB2, GAL, GALNT12, GATA3, GGPS1, GIT2, GPC1, GPR180,
GRK5, GRM7, GSK3B, GTF3C2, HDAC2, HOXB13, HSPA8, HSPB8, INTU, ITM2C, KCNK2, KIF3B, KNTC1, LBR, LDHB, LHFPL6, LIN9, LRATD2, MALL, MAP4K4, MCAM, MED17, MID1, MKI67, MLC1,
MMS22L, MRPL50, MSANTD3-TMEFF1, MSH6, MXD1, NAPG, NCAPD3, NDE1, NDUFAF6, NONO, NPY, NRAS, NRP2, NUP155, ONECUT2, OSTC, PAF1, PAPOLA, PARP14, PCDH8, PHF19, PHLDA3, PIM2, PLA2G4A, PLK1,
PLPP2, POLE3, POLH, POLQ, PRADC1, PRC1, PRDX5, PRPF18, PSAT1, PSENEN, PTGES, PTPN5, RAB31, RAD51, RANBP1, REEP5, RFC4, RNASE4, RPL27A, RSPH1, RTN3, RTN4RL1, RWDD3, SCUBE2, SEC31A,
SERPINE2, SETDB1, SGCE, SHMT2, SKA3, SLC25A5, SLITRK6, SRPK1, SRR, STAMBPL1, STARD10, STIL, STIP1, STMN1, STOML1, SUGT1, TACSTD2, TAF1A, TFAM, TIMP3, TMCO4, TMEFF1, TMEM125, TMLHE, TMTC3,
TNFAIP8, TNFRSF11B, TP53INP1, TPBG, TPI1, TRAF5, TRAIP, TSC22D3, TTC27, TUT4, UBE2B, UBE2T, UBFD1, UCK2, UTP11, VPS28, VPS37C, VRK2, WARS1, WNK2, WWC1, XPO1, YES1, ZFP37, ZMYND11,
ZNF124, ZNF136, ZNF641, ZNF670, ZNF76

Set: PMC2768459-6605275x4.xls-Hoja1-Supplementary Table S1 Differentially Expressed Genes Within The ESR1-positive BRCA1 Tumors ESR1
Study: PMC2768459
